Organism: Homo sapiens
Source: DisGeNET, all sources
Class: Neoplastic Process

Score below 0.1, mostly text-mined (6):
- BRCA1 (BRCA1 DNA repair associated)
- ERBB2 (erb-b2 receptor tyrosine kinase 2)
- ESR1 (estrogen receptor 1)
- TERT (telomerase reverse transcriptase)
- HPSE (heparanase)
- MIR195 (microRNA 195)

Disease: Anatomic Stage I Breast Cancer AJCC v8
UMLS: C4528551
